Organism: Homo sapiens
Source: miEAA, miRTarBase mature

microRNAs (36):
hsa-let-7a-5p, hsa-let-7b-5p, hsa-let-7c-5p, hsa-let-7d-5p, hsa-let-7e-5p, hsa-let-7f-5p, hsa-let-7g-5p, hsa-let-7i-5p, hsa-miR-129-1-3p, hsa-miR-129-2-3p, hsa-miR-192-5p, hsa-miR-202-3p, hsa-miR-203a-3p, hsa-miR-215-5p, hsa-miR-30a-5p, hsa-miR-30b-5p, hsa-miR-30c-5p, hsa-miR-30d-5p, hsa-miR-30e-5p, hsa-miR-33a-3p, hsa-miR-3651, hsa-miR-4307, hsa-miR-4458, hsa-miR-4500, hsa-miR-4659a-3p,
hsa-miR-4659b-3p, hsa-miR-4663, hsa-miR-4687-5p, hsa-miR-4728-3p, hsa-miR-4780, hsa-miR-6779-3p, hsa-miR-6875-3p, hsa-miR-7160-5p, hsa-miR-7162-3p, hsa-miR-8077, hsa-miR-98-5p

microRNA set: ZNF200
